box H/ACA snoRNP complex
Macaca mulatta, Gene Ontology annotations

A box H/ACA small nucleolar ribonucleoprotein complex located in the nucleolus that catalyzes pseudouridylation of ribosomal RNA residues. The complex is composed of four different core proteins that assemble onto a H/ACA guide RNA scaffold that identifies specific uridines in rRNA for modification during ribosome synthesis.

Identifier: GO:0031429
Synonyms: box H/ACA small nucleolar ribonucleoprotein complex; box H/ACA snoRNP pseudouridylase complex
Parent terms: is a box H/ACA RNP complex; is a nuclear protein-containing complex; is a catalytic complex; part of nucleolus
Aspect: cellular component
Evidence codes: IBA biological aspect of ancestor; IEA electronic annotation

Genes annotated directly (4):
- DKC1 (dyskerin pseudouridine synthase 1): part of, IEA; IBA
- GAR1 (GAR1 ribonucleoprotein): part of, IEA; IBA
- NHP2 (NHP2 ribonucleoprotein): part of, IEA; IBA
- NOP10 (NOP10 ribonucleoprotein): part of, IBA; IEA
